Organism: Caenorhabditis elegans
Source: WormBase development annotations

Genes expressed at this stage: WBPaper00040986 (70):
- alr-1 (Homeobox ARX homolog alr-1)
- ama-1 (DNA-directed RNA polymerase II subunit RPB1)
- attf-4 (AT hook-containing protein attf-4)
- C25D7.10 (TPT domain-containing protein)
- C50F7.5 (Basic proline-rich protein)
- cdc-5L (Cell division cycle 5-like protein)
- ceh-16 (Homeobox protein engrailed-like ceh-16)
- ceh-21 (Homeobox protein ceh-21)
- ceh-32 (Homeobox protein ceh-32)
- ceh-41 (Homeobox domain-containing protein)
- ceh-43 (Homeobox domain-containing protein;Homeobox protein ceh-43)
- ceh-6 (Homeobox protein ceh-6)
- cep-1 (Transcription factor cep-1)
- cnd-1 (Neurogenic differentiation factor 1)
- dhhc-10 (Palmitoyltransferase)
- die-1 (C2H2-type domain-containing protein)
- dpy-31 (Zinc metalloproteinase dpy-31)
- dsl-1 (Delta-like protein dsl-1)
- eef-1A.1 (Elongation factor 1-alpha)
- egl-27 (Egg-laying defective protein 27;GATA-type domain-containing protein)
- egl-5 (Homeobox protein egl-5)
- elt-1 (GATA-type domain-containing protein;Transcription factor elt-1)
- elt-6 (Transcription factor elt-6)
- eor-1 (C2H2-type domain-containing protein;Zinc finger protein)
- F16B12.6 (DUF7747 domain-containing protein)
- F21D5.9 (C2H2-type domain-containing protein)
- fkh-4 (Forkhead box protein fkh-4)
- gadr-1 (pseudo)
- ges-1 (Gut esterase 1)
- glp-1 (glp-1/Notch intracellular domain)
- lin-11 (Protein lin-11)
- lin-26 (Transcription factor lin-26)
- lin-32 (Protein lin-32)
- lin-39 (Homeobox protein lin-39)
- lsy-27 (Zinc finger protein lsy-27)
- mab-5 (Homeobox protein mab-5)
- madf-10 (MADF domain-containing protein)
- mir-57 (ncRNA)
- mnm-2 (Zinc finger protein mnm-2)
- moe-3 (CCCH-type zinc finger protein moe-3)
- myrf-2 (Myelin regulatory factor homolog 2, N-terminal)
- nfyb-1 (Nuclear transcription factor Y subunit nfyb-1)
- nhr-171 (Nuclear receptor domain-containing protein)
- nhr-23 (Nuclear hormone receptor family member nhr-23)
- nhr-25 (Nuclear hormone receptor family member nhr-25)
- nhr-49 (NR LBD domain-containing protein;Nuclear hormone receptor family member nhr-49)
- nhr-68 (NR LBD domain-containing protein;Nuclear hormone receptor family member nhr-68)
- nhr-69 (Nuclear hormone receptor family member nhr-69)
- pal-1 (Homeobox protein pal-1)
- pbrm-1 (Bromo domain-containing protein;HMG box domain-containing protein)
- pgp-3 (Multidrug resistance protein pgp-3)
- pha-4 (Defective pharyngeal development protein 4)
- R144.3 (C2H2-type domain-containing protein)
- rad-54.L2 (Helicase ARIP4;Helicase ATP-binding domain-containing protein)
- rbm-26 (C3H1-type domain-containing protein;RRM domain-containing protein)
- saeg-2 (Suppressor of activated egl-4 protein 2)
- sdz-28 (BTB domain-containing protein)
- sma-9 (Transcription factor sma-9)
- sup-37 (C2H2-type domain-containing protein)
- swsn-7 (ARID domain-containing protein;SWI/SNF chromatin remodeling complex subunit swsn-7)
- T22C8.3 (C2H2-type domain-containing protein)
- tbx-11 (Putative T-box protein 11)
- tbx-8 (T-box transcription factor tbx-8)
- tbx-9 (T-box transcription factor tbx-9)
- tlp-1 (Zinc finger protein tlp-1)
- tps-2 (Alpha,alpha-trehalose-phosphate synthase;Trehalose-6-phosphate phosphatase C-terminal domain-containing protein)
- ttx-3 (LIM/homeobox protein ttx-3)
- unc-130 (Forkhead box protein unc-130)
- vab-7 (Homeobox protein vab-7)
- zip-8 (bZIP transcription factor 8)

Life stage: 325 min post first-cleavage Ce
The time period encompassing the 325th minute post first cleavage at 20 Centigrade with respect to Sulston's lineage tree.
Identifier: WBls:0000436
Parent terms: is a occurrent; is a C. elegans life stage occurring during enclosing embryo; part of enclosing embryo Ce
